PMC6547541-13059 2019 1713 MOESM2 ESM.xlsx-PageRank DN-Unnamed 30
Homo sapiens, Enrichr library Rummagene signatures

Study: PMC6547541
Set type: gene sets mined from supplementary tables of open-access papers
Resource: https://rummagene.com/

Labelled down (227):
TRIM38, SETD7, PBX1, WDR5, RNF41, PTPA, KANK2, RLIM, SFPQ, TRADD, POM121B, IRF6, OTUD7B, HSF1, SNRNP70, EIF2AK4, TIPARP, PLA2G10, S1PR1, HES6, SRCAP, PROX1, SEC16B, EP300, RPLP0P6,
PIR, RPLP0, ETS1, SUPT5H, POU2AF1, NKX6-1, SLC9A1, MYBL2, RBM14, HSBP1, NAA60, VTN, ILK, FABP4, PATZ1, MRTFA, NSD3, EXOSC5, SMARCA2, CDX2, STK16, RNH1, ONECUT1, ZNF655, MGRN1,
NOSTRIN, SRPK1, NFYC, F2RL1, TSPAN8, ZNF704, MNAT1, MTA2, ZMIZ2, SATB1, TRIM62, MET, CHMP1A, HOXB2, CRY2, EEFSEC, U2AF2, PDPK2P, UBXN2A, HAMP, E2F1, NFKB2, RUVBL2, SAMHD1, MED31,
PRKCSH, PRKD2, HCFC1, ZBTB16, TAF11, SMARCD3, SIRT6, KHSRP, NFE2L3, PIM1, SMAD6, HNRNPA0, NR2F6, POM121, OVOL1, PLA2G1B, PNRC1, NOS1, CILK1, SIRT7, POLDIP3, NCOA2, ZBTB3, IREB2, EEF2,
JUN, TAF6, RBX1, USP21, PRCC, PTK2B, PDPK1, FKBP8, SMARCB1, IRAK1, SMO, RPS2, ZFP36, STRAP, PRDM16, RBM15B, SIX3, TICAM1, MTA1, SCAP, ERP29, PRKDC, XRCC6, STAT1, RBPJ,
POLR2H, TRIB2, DAXX, GREM2, LSM14A, TOP1, TRAF7, TCF3, THRAP3, PSMB10, MAP3K5, RGS2, EIF2AK3, REL, MAN2B1, RPL7, KDM6A, EGFR, SF3B4, DNM2, TARBP2, SRSF9, HMGA1, TNFRSF1B, SORBS3,
KAT5, PINK1, NUP85, RHOG, LTF, TFPT, HIRA, SMAD1, F12, HNRNPR, RTF1, ZFHX3, ELP1, POM121C, F2, NR2F2, TSKU, SOX8, MAVS, GTF2H4, NFIA, SCRT2, ITGA6, TRIM8, CIC,
MAF1, MAP2K3, SMG5, KDM2A, SNAPC5, CDH13, YAP1, VARS2, NACC1, NR5A2, ZNF710, ESR1, HINT1, POLD1, MKNK1, CTDSP1, OTX1, PTPN22, SNRPA, TNFSF13, ZNF219, ERCC3, GMEB2, DAPK3, LGR4,
HIF1A, ZNF618, UBAP2, SMARCD1, TADA3, PYHIN1, IGF2, NEDD4L, MED1, RB1CC1, LEPR, PKIG, MEGF8, HGS, MNDA, PAWR, TAF8, RAB27A, FZD2, RNF40, TCF19, SMYD3, MECP2, MED12, RBM14-RBM4,
MKNK2, NPNT
